microRNA set: interferon-alpha production
Species: Homo sapiens
Database: miEAA, miRPathDB GO Biological process mature

microRNAs (2):
hsa-miR-146a-5p, hsa-miR-223-3p
